Organism: Homo sapiens
Source: ENCORI (starBase), predicted sites supported by Argonaute CLIP-seq

Targets (433):
ABAT, ABCA2, ABHD4, AC105052.1, AC105052.3, ACO2, ADAM19, ADAM9, ADAP1, ADD1, ADM, ADO, AFAP1, AGAP1, AGAP3, AGFG2, AGO2, AGO3, AGPAT3, AGRN, AGTRAP, AKAP8, AKT1S1, AKT2, ALDH4A1,
AMMECR1L, AMOTL2, AMPD2, ANXA11, AP1M1, ARCN1, ARFGAP1, ARHGAP33, ARHGAP35, ARHGAP39, ARHGDIA, ARHGEF2, ARID1A, ARL10, ATP11A, ATP1A3, ATP1B2, ATXN2L, B4GALT6, BAHCC1, BANF1, BAX, BAZ1B, BCAM, BCL2L1,
BCL2L11, BCL7B, BCL9L, BGN, BIN1, BMP1, BMP7, BORCS6, BRSK2, BUB3, C17orf58, C19orf12, C2orf68, C5orf15, CALU, CAMK2A, CAMK2B, CAMK2D, CAMTA2, CAPZB, CARM1, CBFA2T3, CBX8, CCDC6, CCDC85B,
CCNF, CD81, CDCA4, CDCP1, CHD3, CIPC, CLCN5, CLDN7, CLIC5, CLSTN1, CLUH, CMTM4, CNBP, COL27A1, COL6A2, CPLX1, CPSF7, CRABP2, CREB3L1, CSF1, CSNK2A1, CTBP1, CTNND2, CTXN1, DAG1,
DBN1, DENND1A, DESI2, DGKQ, DHCR24, DHX37, DIS3L, DKK3, DMPK, DNAJC8, DUSP18, DVL3, E2F1, E2F3, ECE1, EDEM1, EHD2, EIF3B, EIF4G1, ELAVL1, ELL, EMC10, ENC1, EPAS1, EPB41L3,
EPHB4, ETF1, FADS1, FAM168B, FAM234A, FBXL18, FBXO28, FGFR1, FIRRM, FLNB, FOSB, FOXK1, FOXK2, FRMD8, FSCN1, FSTL4, FURIN, GALNT2, GATAD2A, GET1, GNAI2, GNAQ, GNB1, GNS, GOT1,
GRHL2, GRIN1, GSTM3, H2AX, H3C11, HCFC1, HCN2, HELZ, HGSNAT, HHEX, HIC2, HIVEP3, HOXA3, HOXC10, HUWE1, HYOU1, IBA57, IFT27, IGF1R, IGF2, IL11, ILF3, IMPDH1, INPP4A, INSIG1,
IP6K1, ISY1-RAB43, ITGA6, ITM2B, ITPK1, JMJD1C, KATNB1, KAZN, KCNC4, KCTD2, KDM6B, KHSRP, KIF1A, KIF3B, KLF16, KLHL42, KLRG1, LARP1, LASP1, LDLR, LEPROT, LIMCH1, LINGO1, LIPG, LITAF,
LRRC20, LRRC32, LRRC8A, MAFF, MAFG, MAFK, MAP2K2, MAP3K3, MAP7D1, MAPKAP1, MAVS, MBD6, MED9, MID1IP1, MKI67, MKNK2, MLEC, MNT, MRPL34, MRTFA, MTUS1, MYADM, MYH9, NARS1, NAT9,
NCEH1, NCLN, NCOR2, NFATC2IP, NFE2L1, NFIC, NHERF1, NID1, NLGN2, NOTCH2, NPTX1, NR2F1, NR4A2, NRN1, NUB1, PACS1, PACS2, PAFAH1B1, PAK4, PALM2AKAP2, PCDH8, PDE4B, PDGFA, PDGFB, PDXK,
PEA15, PEDS1, PFKFB3, PIEZO1, PINX1, PITPNM2, PLAGL2, PLBD2, PLCB3, PLEKHA1, PLEKHA6, PLEKHB1, PLEKHB2, PLOD3, PLPP3, PLXNA1, PLXNA2, PLXNA3, PMEPA1, PODXL, POFUT1, POLR1A, POLR2E, POLR2J3, POLR3D,
POM121, POM121C, POU3F2, PPIF, PPM1H, PPP1CC, PPP1R16B, PPP2R1A, PPP2R2D, PPP5C, PPP6R1, PRAG1, PRKCSH, PRMT5, PRR14L, PSKH1, PTBP1, PTPA, PTPN4, PTTG1IP, PVR, QSER1, RAB13, RAB1B, RAB43,
RARG, RBBP6, RBFOX2, RBM12, RCC2, REEP5, RERE, REXO1, RGMA, RHPN2, RNASEH2C, RND3, RNF126, RNF144A, RPA1, RRP1B, RTL10, RTL6, RTL8A, RUVBL1, S100A16, SAMHD1, SCAMP4, SCAMP5, SCML1,
SEC16A, SECISBP2, SELENOM, SEMA6B, SENP5, SF1, SFT2D3, SH3BP5L, SH3GL1, SIK1, SIKE1, SIN3B, SIRPA, SLC23A2, SLC30A9, SLC38A7, SLC6A15, SLC6A8, SLC6A9, SLC7A1, SLC7A5, SMAD5, SMCR8, SMG7, SNX27,
SOCS4, SOX7, SPECC1L, SPEN, SPRED1, SPRYD3, SRC, SRF, ST3GAL2, STC2, STK24, STK35, STK38, SUGT1, SUMO3, SURF4, SUSD1, SUSD6, TAOK2, TBC1D20, TCIM, TERF2IP, TFF1, TGFBR2, TLCD3A,
TLE1, TLE5, TM9SF4, TMED2, TMEM184B, TMSB10, TNFRSF1A, TNPO2, TNRC6A, TNRC6B, TNS3, TPP1, TRAF7, TRAPPC10, TRIM11, TRIM41, TSC1, TTN, TXNRD1, UBL4A, UBP1, UBR4, UCP2, ULK1, UNC13B,
UPF1, UPK3BL1, UPK3BL2, VAMP3, VAT1, VCL, VPS39, VPS53, WDR18, WNT9A, XPO7, YTHDF1, ZBED3, ZBTB41, ZBTB7A, ZCCHC14, ZCCHC24, ZDHHC22, ZDHHC3, ZDHHC8, ZER1, ZFHX3, ZFP64, ZFPM2, ZHX2,
ZMIZ1, ZNF385A, ZNF430, ZNF740, ZNF746, ZNF772, ZNF865, ZSCAN25

microRNA: hsa-miR-184
